PBMC-L2-Memory B Cell
Homo sapiens, Enrichr library Azimuth 2023

Set type: marker genes of a cell type
Resource: https://azimuth.hubmapconsortium.org/

Genes (9):
AIM2, BANK1, CD79A, COCH, LINC01781, RALGPS2, SSPN, TEX9, TNFRSF13C
